microRNA set: Acute Liver Failure
Species: Homo sapiens
Database: miEAA, HMDD precursor

microRNAs (2):
hsa-mir-221 hsa-mir-29c
